Relations of Homo sapiens CALB2 in curated interaction databases, through Pathway Commons

CALB2 interacts with DGUOK (IntAct/BioGRID) [PMID 26186194, 28514442]; DNAAF2 (IntAct/BioGRID) [PMID 26186194, 28514442, 33961781]; GPM6A (BioGRID) [PMID 33961781]; HAX1 (IntAct/BioGRID) [PMID 26186194, 28514442]; HMX2 (BioGRID) [PMID 33961781]; KRT1 (HPRD) [PMID 10942575]; NUFIP1 (IntAct/BioGRID) [PMID 26186194, 28514442, 33961781]; TLX3 (BioGRID) [PMID 33961781]; TUBA4A (HPRD) [PMID 10942575]; VCP (BioGRID) [PMID 35562734].